# response to glucose

Organism: Canis lupus familiaris
Source: Gene Ontology annotations
Aspect: biological process
Evidence codes: IBA biological aspect of ancestor; IEA electronic annotation

Any process that results in a change in state or activity of a cell or an organism (in terms of movement, secretion, enzyme production, gene expression, etc.) as a result of a glucose stimulus.

Genes annotated directly (2):
- MAFA (MAF bZIP transcription factor A): involved in, IBA; IEA
- SLC30A8 (solute carrier family 30 member 8): involved in, IBA; IEA

Genes annotated directly: involved in, IEA (10):
APOA2, IRS2, RASAL2, SELENOS, ZBED3, EGR1, THBS1, GIP, GPLD1, HNF4A

Further genes annotated to more specific terms (24):
A0A8I3NNM4, A0A8I3NW76, AGER, CYP7A1, ERN1, GPER1, IGF1R, KCNB1, MIR320, MLXIPL, OGT, PCK1, PCK2, PRKAA1, PRKAA2, PRKACA, PTPRN, RAB11FIP2, RPTOR, SLC12A7, SOX4, UCP2, USF1, USF2

Identifier: GO:0009749
Synonyms: response to glucose stimulus
Parent terms: is a response to hexose
Child terms with annotated genes: cellular response to glucose stimulus (24)
